GO term: pyrimidine deoxyribonucleoside binding
Species: Rattus norvegicus
Database: Gene Ontology annotations
Description: Binding to a pyrimidine deoxyribonucleoside, a compound consisting of a pyrimidine base linked to deoxyribose.
Identifier: GO:0032548
Parent terms: is a pyrimidine nucleoside binding
Aspect: molecular function
Evidence codes: IDA direct assay; IMP mutant phenotype

Genes annotated directly (1):
- Dck (deoxycytidine kinase): enables, IMP PMID:7686601; IDA PMID:8305745
